Organism: Homo sapiens
Source: Harmonizome dataset HMDB Metabolites of Enzymes
Set type: metabolite
Association: protein-metabolite associations by manual literature curation
Measurement: association by literature curation

Genes (34):
- DGAT1 (diacylglycerol O-acyltransferase 1)
- LIPG (lipase G, endothelial type)
- CPT2 (carnitine palmitoyltransferase 2)
- LIPF (lipase F, gastric type)
- APOA1 (apolipoprotein A1)
- PNLIPRP1 (pancreatic lipase related protein 1)
- MTTP (microsomal triglyceride transfer protein)
- APOA4 (apolipoprotein A4)
- MOGAT1 (monoacylglycerol O-acyltransferase 1)
- APOA5 (apolipoprotein A5)
- LIPE (lipase E, hormone sensitive type)
- CEL (carboxyl ester lipase)
- CPT1A (carnitine palmitoyltransferase 1A)
- MOGAT2 (monoacylglycerol O-acyltransferase 2)
- DGAT2 (diacylglycerol O-acyltransferase 2)
- SLC27A1 (solute carrier family 27 member 1)
- APOC3 (apolipoprotein C3)
- P4HB (prolyl 4-hydroxylase subunit beta)
- CD36 (CD36 molecule (CD36 blood group))
- CPT1B (carnitine palmitoyltransferase 1B)
- LIPC (lipase C, hepatic type)
- PNPLA4 (patatin like domain 4, phospholipase and triacylglycerol lipase)
- PNLIPRP2 (pancreatic lipase related protein 2 (gene/pseudogene))
- LIPA (lipase A, lysosomal acid type)
- APOB (apolipoprotein B)
- CETP (cholesteryl ester transfer protein)
- LPL (lipoprotein lipase)
- PNPLA3 (patatin like domain 3, 1-acylglycerol-3-phosphate O-acyltransferase)
- PNLIP (pancreatic lipase)
- MGLL (monoglyceride lipase)
- MOGAT3 (monoacylglycerol O-acyltransferase 3)
- CES1 (carboxylesterase 1)
- PLB1 (phospholipase B1)
- APOE (apolipoprotein E)

Gene set: TG(22:1(13Z)/14:1(9Z)/20:4(8Z,11Z,14Z,17Z))
Link: http://www.hmdb.ca/metabolites/HMDB51539
